# DLK

Organism: Homo sapiens
Source: KEA3, The Kinase Library library
Content: substrates predicted from peptide-array kinase motifs

Predicted substrates (841):
AATF, ABCA1, ABCC4, ABCC5, ABLIM1, ABTB2, ABTB3, ACACB, ACAP1, ACIN1, ACO1, ACSS2, ADAM22, ADAR, ADCY2, ADCY5, ADCY9, ADGRL2, AFAP1, AGL, AHDC1, AHNAK, AIP, AKT1S1, ALDOA,
AMFR, AMOT, ANKIB1, ANKRD12, ANKRD33B, ANKRD50, ANKRD6, ANKS1A, ANLN, ANXA2, APAF1, APOBEC3G, APOBR, APP, ARCN1, ARFGEF1, ARFIP1, ARHGAP11A, ARHGAP15, ARHGAP21, ARHGAP29, ARHGAP32, ARHGAP35, ARHGAP39, ARHGAP4,
ARHGDIA, ARHGEF16, ARHGEF26, ARID1A, ARMC1, ARPP21, ARVCF, ARX, ASAP1, ASAP2, ASIC1, ATF7, ATF7-NPFF, ATG5, ATP1A1, ATP2A1, ATP2A2, ATP2A3, ATP2B1, ATP2B2, ATP2B4, ATRX, BCAS1, BCL7C, BCL9,
BCL9L, BCLAF1, BDP1, BIRC5, BIRC6, BLM, BLTP3B, BLVRA, BMP2K, BMPR2, BMS1, BNIP3, BOD1L1, BPTF, BRAF, BRAP, BTBD7, BUD13, C2CD5, CA13, CABLES1, CAMK2B, CAMK2G, CAMSAP1, CAMSAP2,
CARD11, CARMIL2, CASP3, CASP7, CASP9, CAV2, CBARP, CBFA2T2, CBL, CBX3, CCDC138, CCDC6, CCDC85C, CCDC88A, CCM2, CCNF, CCNT1, CCNY, CCR5, CD2AP, CD5, CD7, CD74, CD84, CDC25B,
CDCA8, CDK12, CDK13, CDK16, CDK17, CDR2L, CENPC, CENPK, CEP128, CEP131, CEP164, CEP170, CEP97, CFTR, CGNL1, CHGB, CHMP5, CHRM1, CISD2, CKAP2, CLASP1, CLCN2, CLINT1, CLK1, CLK2,
CLK3, CLK4, CLTC, CMYA5, CNNM2, COBLL1, COPA, CRIM1, CSNK1D, CSNK2B, CTNNA1, CTNNB1, CTNND1, CTTN, CUL7, CUX1, CWC22, CWF19L2, CYP2E1, CYTH2, DAPK3, DBNL, DCLRE1C, DDIAS, DDX20,
DDX21, DDX56, DEF6, DENND1A, DENND2B, DEPDC1, DES, DGKD, DIDO1, DLC1, DLG1, DLG5, DLGAP1, DLGAP4, DMD, DNAJC5, DNMBP, DNMT1, DNTTIP2, DOCK10, DOCK7, DOCK8, DOCK9, DRD3, DSN1,
DSP, DST, DTNBP1, DUSP16, DVL1, DVL3, DYNC1LI1, EDC3, EDF1, EDNRA, EEF2K, EEIG2, EEPD1, EGLN2, EHBP1, EI24, EIF4B, EIF4ENIF1, ELF1, ELFN1, ELL2, EMD, EML4, ENAH, EPB41,
EPB41L1, EPB41L2, EPB41L4B, EPC1, EPRS1, EPS8, EPS8L2, ERBB2, ESR1, ETFDH, EVC, EVL, EYA4, EZR, F2R, FAM131B, FANCM, FASN, FCMR, FERMT3, FES, FGD5, FGG, FILIP1L, FKBP15,
FLII, FLNA, FLNC, FLT3, FN1, FOXK1, FOXK2, FOXO1, FOXO3, FOXP2, FRMD4B, FSCN1, FUS, GAB1, GANAB, GARRE1, GCLM, GIT1, GIT2, GJA1, GLCCI1, GLI2, GOLPH3, GOPC, GPATCH2,
GPATCH8, GPBP1L1, GPR37, GPRIN3, GRHL2, GSDME, HASPIN, HDAC7, HDGFL2, HECTD1, HECW2, HIVEP1, HIVEP2, HIVEP3, HNRNPA1, HNRNPA1L2, HNRNPA2B1, HNRNPU, HOXA9, HPRT1, HRH1, HSPA1A, HSPA1B, HSPA1L, HSPA6,
HSPB7, HVCN1, HYCC2, ICE1, IKZF4, ILDR1, ILK, INCENP, INPP5D, INTS13, IQCC, IQGAP3, IQSEC1, IRF3, IRS1, IRS2, ITCH, ITPKB, ITPRID2, IWS1, JAK1, JPT2, JUP, KALRN, KAT7,
KAZN, KCND3, KCNJ3, KCNJ8, KCNK2, KCNK9, KCTD3, KDM5A, KHNYN, KIAA1143, KIAA1671, KIDINS220, KIF21A, KIF2C, KIF3A, KLF10, KMT2A, KMT2D, KPNA2, KPNA3, KPNA6, KRT18, KRT19, LATS1, LATS2,
LCA5, LDHA, LIMCH1, LIMK2, LMBRD2, LMNA, LMNB1, LMO7, LPAR1, LPP, LRCH1, LRFN4, LSM11, LSR, LTF, LUC7L2, MAGI3, MAP1A, MAP1B, MAP3K20, MAP3K21, MAP3K3, MAP4K2, MAP4K3, MAP6,
MAPKAPK5, MAPKBP1, MAST2, MAST3, MAZ, MBOAT1, MDN1, MED1, MED14, MELK, MET, METTL22, MEX3B, MEX3C, MFAP3L, MICAL1, MICAL2, MICAL3, MIP, MIS18BP1, MISP3, MKNK1, MLF1, MLPH, MNMIP1,
MOB3A, MPRIP, MSN, MSX2, MTCL2, MTMR6, MUC1, MVB12A, MXRA5, MYCBP2, MYCT1, MYG1, MYH1, MYH13, MYH2, MYH4, MYH7, MYH8, MYO10, MYO18A, MYO1E, MYO1F, MYO5A, MYOM1, NADK,
NANOG, NASP, NAV2, NBR1, NCF1, NCOA7, NCOR1, NCOR2, NDRG2, NEB, NECTIN3, NECTIN4, NEDD9, NELFE, NEMF, NEO1, NES, NFIC, NFIX, NGFR, NHSL2, NHSL3, NIFK, NIN, NKTR,
NLGN4X, NPEPPS, NPR3, NR0B2, NR1H4, NRBP1, NRF1, NSD1, NSD2, NSD3, NSFL1C, NSMF, NSRP1, NT5C, NUFIP2, NUP98, OBI1, OGFR, OGG1, OPRL1, OSBPL10, OXR1, PABPC1, PABPC1L2A, PABPC1L2B,
PABPC3, PABPC4, PACS2, PAK1, PAK2, PAK3, PAK4, PAK6, PALLD, PALMD, PARD3, PARD3B, PARN, PATJ, PBRM1, PBX2, PCDH7, PCLO, PCM1, PDCD4, PDE4A, PDGFRA, PEAR1, PEBP1, PFKFB2,
PFKFB3, PHC3, PHF21A, PHF3, PHF6, PHKG2, PHLPP2, PIKFYVE, PIP4K2A, PITPNM3, PJA2, PKP2, PKP3, PKP4, PLCB3, PLCL1, PLD1, PLEC, PLEKHA5, PLEKHA6, PLEKHG3, PLEKHH3, PLEKHM3, PLK3, PLPP1,
PML, PNISR, POF1B, POLD3, POLR3D, PPARGC1A, PPFIA1, PPFIBP2, PPHLN1, PPIP5K1, PPM1H, PPP2R5C, PPP2R5D, PREX1, PRICKLE2, PRKAG3, PRKCZ, PRKD1, PRKN, PRPF31, PRPF38A, PRPF38B, PRRC2A, PRRC2B, PRRC2C,
PTDSS1, PTGES3, PTK2, PTPN14, PTPN5, PTPRB, PUM1, PUM2, PXK, PXN, R3HDM1, RAB10, RAB1A, RAB1B, RAB25, RAB30, RAB35, RAB3A, RAB3B, RAB3C, RAB3D, RAB3IL1, RABGEF1, RACK1, RAF1,
RAI1, RALGAPA2, RAPH1, RASA1, RASAL2, RASGRP2, RASSF1, RB1CC1, RBM15B, RBM17, RBM25, RBM27, RBM34, RBM8A, RBMX, RBMXL1, RBSN, RC3H2, RCN1, RDX, RECQL5, REEP3, REM2, REPS1, REPS2,
RERE, REV3L, RGS18, RGS19, RHBDF1, RIC1, RIF1, RIPK2, RIPOR2, RNF19B, ROCK2, RP2, RPAP3, RPGR, RPH3A, RPL27A, RPRD2, RPS11, RPTOR, RSL1D1, RSRC2, RTKN, RTN4, S1PR1, SAFB,
SAFB2, SAMD4A, SAMHD1, SAMM50, SAMSN1, SART1, SATB1, SBSPON, SCAF11, SCAMP4, SCEL, SCN5A, SCN8A, SCYL1, SDCBP, SDF4, SEC16A, SEC62, SEMA4B, SEMA4D, SEMA6A, SEMA6B, SENP3, SERPINB1, SERPINB9,
SERPIND1, SETD2, SGCA, SHANK3, SHC1, SHC3, SHROOM2, SHROOM3, SHROOM4, SIPA1, SKA3, SKAP2, SLAMF6, SLC12A1, SLC12A2, SLC20A1, SLC20A2, SLC2A13, SLC4A1, SLC6A3, SLC9A1, SLK, SLTM, SMAD1, SMAD3,
SMC1A, SNIP1, SNRK, SNRPA1, SNRPC, SON, SORBS1, SORBS2, SOX9, SP110, SPATS2, SPATS2L, SPECC1, SPEG, SPEN, SPIRE1, SPRY2, SPRY4, SPTBN4, SRGAP2, SRPK2, SRRM1, SRRM2, SRSF10, SRSF3,
SSH1, SSH3, SSX2IP, STAC2, STAG2, STAM2, STK11, STK26, STK3, STK4, STRN, STX4, STX7, STXBP5L, STYX, SUCLG1, SUPT16H, SV2B, SYNJ1, SYNM, SYNRG, TACC2, TANC1, TANC2, TASOR,
TBC1D1, TBC1D10C, TBC1D31, TBC1D4, TBC1D5, TCF4, TEDC2, TERF1, TFB1M, TFEB, THSD1, TICRR, TJP2, TKT, TLR5, TMEM123, TMEM200A, TMEM63B, TMEM94, TMIGD2, TNFRSF10A, TNFRSF19, TNIK, TNKS, TNRC18,
TNRC6B, TNRC6C, TNS1, TOP2A, TOP2B, TOPORS, TOR1AIP1, TOX4, TP53, TP53BP1, TPR, TRA2A, TRA2B, TRAPPC1, TRAPPC14, TRERF1, TRIM24, TRIM33, TRIM56, TRIOBP, TRIP11, TRMO, TRMT10A, TRMT11, TRPC6,
TRPM8, TRPV6, TSC2, TSPAN10, TTBK2, TTF2, TTN, TUT7, TXLNB, UBASH3B, UBR5, UNG, UNK, URI1, USP24, USP42, USP47, USP6NL, UTRN, VANGL1, VCAN, VCP, VDR, VHL, VIM,
VIRMA, VPS51, VTN, WDR11, WDR13, WDR20, WDR37, WIPF2, WNK1, WNK4, WTAP, XRN1, YBX3, YTHDF2, YTHDF3, ZBTB1, ZBTB11, ZBTB21, ZC3H11A, ZC3H11B, ZC3H13, ZC3H14, ZC3HAV1, ZCCHC17, ZDHHC5,
ZFHX2, ZFHX3, ZFHX4, ZFYVE26, ZFYVE9, ZHX3, ZIC1, ZIC2, ZIC5, ZMYM3, ZMYM4, ZNF318, ZNF592, ZNF780B, ZNF830, ZNRF2
